Cervical Disc Degenerative Disorder
Homo sapiens, Harmonizome dataset DisGeNET Gene-Disease Associations

Link: https://www.disgenet.org/browser/0/1/0/C0410606
Set type: disease
Association: gene-disease associations curated from genetic association studies
Measurement: genetic association by data aggregation from genome-wide association and other genetic association studies

Genes (16):
NGF ADAMTS5 ADAMTS4 COL10A1 COL2A1 NGFR MMP3 MAP1LC3A TIMP1 MMP13 POSTN ACAN BECN1 COL11A1 CRK MMP1
